Acyl-CoA synthetase family (ACS)
Homo sapiens, HGNC gene groups

Identifier: HGNC group 40

Members (27):
- AACS (acetoacetyl-CoA synthetase)
- AASDH (aminoadipate-semialdehyde dehydrogenase)
- ACSBG1 (acyl-CoA synthetase bubblegum family member 1)
- ACSBG2 (acyl-CoA synthetase bubblegum family member 2)
- ACSF2 (acyl-CoA synthetase family member 2)
- ACSF3 (acyl-CoA synthetase family member 3)
- ACSL1 (acyl-CoA synthetase long chain family member 1)
- ACSL3 (acyl-CoA synthetase long chain family member 3)
- ACSL4 (acyl-CoA synthetase long chain family member 4)
- ACSL5 (acyl-CoA synthetase long chain family member 5)
- ACSL6 (acyl-CoA synthetase long chain family member 6)
- ACSM1 (acyl-CoA synthetase medium chain family member 1)
- ACSM2A (acyl-CoA synthetase medium chain family member 2A)
- ACSM2B (acyl-CoA synthetase medium chain family member 2B)
- ACSM3 (acyl-CoA synthetase medium chain family member 3)
- ACSM4 (acyl-CoA synthetase medium chain family member 4)
- ACSM5 (acyl-CoA synthetase medium chain family member 5)
- ACSM6 (acyl-CoA synthetase medium chain family member 6)
- ACSS1 (acyl-CoA synthetase short chain family member 1)
- ACSS2 (acyl-CoA synthetase short chain family member 2)
- ACSS3 (acyl-CoA synthetase short chain family member 3)
- SLC27A1 (solute carrier family 27 member 1)
- SLC27A2 (solute carrier family 27 member 2)
- SLC27A3 (solute carrier family 27 member 3)
- SLC27A4 (solute carrier family 27 member 4)
- SLC27A5 (solute carrier family 27 member 5)
- SLC27A6 (solute carrier family 27 member 6)
